# large intestine epithelium

Organism: Mus musculus
Source: Alliance of Genome Resources curated wild-type expression
Aspect: anatomical structure

Genes expressed here (19):
- Adh1 (alcohol dehydrogenase 1 (class I)): (TS28, RNA in situ) PMID:8892527
- Cd2ap (CD2-associated protein): (TS28, immunohistochemistry) PMID:18177421
- Ceacam1 (CEA cell adhesion molecule 1): (TS23, immunohistochemistry) PMID:8896983
- Epcam (epithelial cell adhesion molecule): (TS28, immunohistochemistry) PMID:22786774
- Fgf9 (fibroblast growth factor 9): (TS22, RNA in situ) PMID:16308329
- Gpa33 (glycoprotein A33 transmembrane): (TS23, immunohistochemistry) PMID:10960348
- Hoxd1 (homeobox D1): (TS22, RNA in situ) PMID:11731253
- Il7 (interleukin 7): (TS28, knock-in reporter) PMID:22786774
- Kras (Kras proto-oncogene, GTPase): (TS28, immunohistochemistry) PMID:9362444
- Lama1 (laminin, alpha 1): (TS21, immunohistochemistry) PMID:18418846
- Mrtfa (myocardin related transcription factor A): (TS23, RNA in situ) PMID:12397177; (TS21, RNA in situ) PMID:12397177
- Mrtfb (myocardin related transcription factor B): (TS23, RNA in situ) PMID:12397177; (TS21, RNA in situ) PMID:12397177
- Nfe2l2 (nuclear factor, erythroid derived 2, like 2): (TS23, RNA in situ) PMID:8943040
- Pde11a (phosphodiesterase 11A): (TS28, immunohistochemistry) PMID:33127481
- Ptpn18 (protein tyrosine phosphatase, non-receptor type 18): (TS27, RNA in situ) PMID:8875997; (TS23, RNA in situ) PMID:8875997
- Qsox1 (quiescin Q6 sulfhydryl oxidase 1): (TS27, immunohistochemistry) PMID:18034316
- Saa1 (serum amyloid A 1): (TS28, RNA in situ) PMID:9030885
- Spink1 (serine peptidase inhibitor, Kazal type 1): (TS21, RNA in situ) PMID:18386042
- Vbp1 (von Hippel-Lindau binding protein 1): (TS28, RNA in situ) PMID:9931330

Further genes annotated to more specific terms (59):
Adamts15, Apoa1, Appl2, Ar, Atp1b1, Bmp2, Ca12, Cdkn1c, Cdx1, Cdx2, Chga, Ctnnb1, Dclk1, Dlg1, Dusp5, Ezr, Fgfbp1, Fgfr2, Gnat3, Hint1, Hltf, Hnf4a, Hoxd13, Hr, Igf2r,
Igsf8, Ihh, Isl1, Klf5, Klf6, Krt19, Krt8, Lgals7, Lims1, M6pr, Muc2, Myo1a, Pde2a, Pdgfa, Pla2g1b, Pls1, Psap, Psca, Pten, Ptpn23, Reg3b, Reg3g, Retnlb, Scin, Slc6a14,
Smad3, Spire2, Sst, Stk11, Stk16, Syt1, Tff3, Trp63, Wnt4

Identifier: EMAPA:35466
Parent terms: is a intestine epithelium; part of large intestine; part of large intestine mucosa
Child terms with annotated genes: rectum epithelium (23); colon epithelium (43)
